Structure: posterior thalamic nucleus
Species: Mus musculus
Database: Alliance of Genome Resources curated wild-type expression
Identifier: EMAPA:35698
Parent terms: is a thalamic nucleus; part of posterior thalamic group
Aspect: anatomical structure

Genes expressed here (27):
- Rora (RAR-related orphan receptor alpha): (TS28, RNA in situ) PMID:12966220
- Calb1 (calbindin 1): (TS28, immunohistochemistry) PMID:26183901
- Lsamp (limbic system-associated membrane protein): (TS28, knock-in reporter) PMID:24633737
- Grin3a (glutamate receptor ionotropic, NMDA3A): (TS26, RNA in situ) PMID:39348458
- Asic2 (acid-sensing ion channel 2): (TS26, RNA in situ) PMID:39348458
- Slc30a3 (solute carrier family 30 (zinc transporter), member 3): (TS28, RNA in situ) PMID:12401442
- Efna5 (ephrin A5): (TS25, RNA in situ) PMID:24036135
- Grik2 (glutamate receptor, ionotropic, kainate 2 (beta 2)): (TS26, RNA in situ) PMID:39348458
- Slitrk6 (SLIT and NTRK-like family, member 6): (TS25, RNA in situ) PMID:14643680
- Fam3c (FAM3 metabolism regulating signaling molecule C): (TS28, immunohistochemistry) PMID:27256505
- Adcy1 (adenylate cyclase 1): (TS28, RNA in situ) PMID:15844169
- Epha5 (Eph receptor A5): (TS26, RNA in situ) PMID:39348458
- Ntn4 (netrin 4): (TS28, RNA in situ) PMID:21216843
- Pcsk2 (proprotein convertase subtilisin/kexin type 2): (TS26, RNA in situ) PMID:39348458
- Alcam (activated leukocyte cell adhesion molecule): (TS26, RNA in situ) PMID:39348458
- Prkcd (protein kinase C, delta): (TS28, RNA in situ) PMID:1477958
- Foxp2 (forkhead box P2): (TS26, RNA in situ) PMID:39348458
- Uri1 (URI1, prefoldin-like chaperone): (TS28, immunohistochemistry) PMID:9878255
- Adcy8 (adenylate cyclase 8): (TS28, RNA in situ) PMID:15844169
- Grik1 (glutamate receptor, ionotropic, kainate 1): (TS26, RNA in situ) PMID:39348458
- Camk1 (calcium/calmodulin-dependent protein kinase I): (TS28, RNA in situ) PMID:17056143
- Epha4 (Eph receptor A4): (TS25, RNA in situ) PMID:24036135; (TS27, immunohistochemistry) PMID:24036135; 1 more
- Robo1 (roundabout guidance receptor 1): (TS26, RNA in situ) PMID:39348458
- Cygb (cytoglobin): (TS28, RNA in situ) PMID:16899760
- Grm8 (glutamate receptor, metabotropic 8): (TS26, RNA in situ) PMID:39348458
- Jph3 (junctophilin 3): (TS28, RNA in situ) PMID:14559359
- Epha7 (Eph receptor A7): (TS25, RNA in situ) PMID:24036135
